Ventral posterolateral nucleus of the thalamus, parvicellular part
Mus musculus, Enrichr library Allen Brain Atlas

Set type: genes expressed above or below the brain average in a brain structure
Resource: http://www.brain-map.org/

Up-regulated or higher (301):
Abca1, Abca9, Abhd12b, Adamts15, Adamts19, Adarb1, Adarb2, Adcy8, Adgrf5, Afap1, Agfg1, AIM1, Akap8, Amotl1, Arhgap12, Arhgap29, Arid5a, Aspg, Atg4a, Atp11c, Atp5mc3, Atpaf1, Atxn7l2, Avpi1, B4galt5,
Bach2, Bcor, Bicdl1, Bnip2, Bpgm, Bpifb3, Btbd2, Bud23, C11ORF52, C16ORF74, C2ORF88, C3ORF67, C4ORF51, Cacna1c, Cacnb2, Camk1d, Capn10, Cbx8, Ccdc47, Ccl25, Ccm2, Cdyl, Cenpl, Cenpp, Cftr,
Chaf1a, Chrnb2, Chst8, Cldnd2, Clmn, Clpx, Cnksr3, Cnot9, Col6a6, Cse1l, Cthrc1, Depdc5, Dgat1, Cit, Dhrs13, Dlst, Dnaaf19, Drd3, Dsg4, DYNLT1, Eef2kmt, Efna4, Ehbp1, Eif3f, Eml1,
Eml3, En1, Entrep1, Epn3, Ero1b, Etfdh, Extl3, F2r, Fabp1, Fads6, Fah, Fam110b, Fam20c, Far2, Fbxo9, Fem1c, Fes, Fez2, Fgd3, Fhdc1, Fn3k, Foxc1, Fpr2, Fras1, Fryl,
Fundc2, Fzd6, Gabra4, Gabrd, Gadd45b, Gcgr, Rgs16, Gdf11, Gdpd5, Gfra4, Gjc1, Gkap1, Glrx, Glyat, Gngt2, Gpr12, Gpr153, Grid2ip, Grm1, Gss, Gtf2ird1, Guca2a, Heg1, Hexim1, Hgsnat,
Hnf1a, Ift57, Il1b, Il9r, Ino80c, Irag1, Irs2, Itga7, Itgb1bp1, Itgb3, Iyd, Jag1, Kat14, Kcna4, Kcnc2, Kcnj2, Kctd5, Kdm3b, Khdc4, KIAA1407, KIAA1804, Klhdc9, Krt31, Lamp2, Nrl,
Lef1, LHFP, Loxl3, Lrrtm1, Lrtm2, Mex3c, Mlec, Mogs, Mphosph9, Mpv17l2, Mrps11, Mrps9, Msx1, Myo1b, Ncapg, Nefh, Nhlrc3, Nkd1, Nrip3, Ntng1, Nudt1, Opn3, Or1j1, Orc3, Osbpl3,
P2rx1, Pakap, Pals2, Paqr8, Parp2, Pcdha1, Pcdhb3, Pdp1, Plcb4, Plekhg1, Ppard, Ppp2r5d, Prdm6, Prkcd, Prkch, Pkd2, Prss27, Prss37, Ptar1, Ptpn3, Ptpn4, Ptpn7, Ptprj, Rab37, Ramp3,
Rap1gap, Rassf10, Rcc2, Rell1, Rgp1, Rgs8, Rhou, Rmi1, Rnase9, Rora, Rorb, Rpgr, Rttn, Samd5, Sash1, Secisbp2l, Sema4f, Setd7, Sftpd, Sh3d19, Shd, Shisa6, Shisal1, Skic3, Slc10a2,
Slc22a2, Slc23a2, Slc25a37, Slc25a41, SLC35E2B, Slc4a9, Slc6a13, Slc6a3, Slc9a1, SLCO1B3, Slitrk6, Snapc5, Socs6, Spns3, Spock3, Sptlc2, Srxn1, St3gal4, St6galnac1, St6galnac3, Synj2, Syt9, Sytl3, Tafa4, Tbc1d19,
Tbk1, Tcf7l2, Tead4, Tent4b, Tfcp2l1, Tff1, Tgfb1, Th, Themis, Tiprl, Tmem131, Tmem139, Tmem41a, Tnfrsf11a, Tnnt1, Tonsl, TP63, Trpc3, Trpm2, Tsga13, Tsks, Tspan11, Tspan14, Tspan9, Txnrd1,
Tyrp1, Ube3d, Ugt2a1, Unc45a, Unc45b, Unc5c, Usp13, Vac14, Vangl1, Vash2, Vav3, Vsx1, Wnt3, Wwp1, Xylt2, Ybey, Ywhaq, Zdhhc22, Zfat, Zfp182, Zfp219, Zfp513, Zfp804a, Zmat4, ZNF585A,
Zscan21

Down-regulated or lower (300):
Aadacl4, Abcb4, Abcg8, Abhd5, Acad10, Acbd7, Acrv1, Adam18, Adam2, Adora2b, Afdn, Ak8, Aknad1, Aldh4a1, Alox12b, Alpk2, Alpk3, Antxr1, Apcs, Arhgap17, Arhgap20, Asb9, Aspm, Atp10b, Atp2c2,
Atp6v0a4, Avpr2, B3galt1, B3gnt2, Bik, Boll, Borcs5, Bpifa3, C12ORF56, C12ORF66, C1d, C1ORF115, C1QTNF9B, C2ORF57, C4ORF22, C6ORF165, C9ORF9, Ccdc116, Ccdc122, Ccdc138, Ccdc182, Ccdc73, Ccs, Cd53, Cd86,
Cdkl4, Cel, Cenpn, Cfi, Chpt1, Chst14, Chtf18, Clec1b, Cnot8, Cnpy1, Col4a6, Col9a2, Commd1, Commd2, Cox4i2, Crip3, CSHL1, Ctdspl, Ctla4, Ctsh, Ctsk, Ctxn2, Cyb5r4, Cyp24a1, Cyp26a1,
CYP2C18, Ddx20, Depdc7, Dnajc9, Dpyd, Drc10, Dscam, Dtna, Ebf4, Eid2b, Epo, Ercc6l, Esyt3, Etfb, F9, Fasl, Fcrla, Fdft1, Fgf5, Fibcd1, Fkbp11, Foxd1, Frat2, Frem2, Fscn3,
Fsip1, Fundc1, Fxyd1, Galc, Galnt2, Galnt4, Garin5a, Gata4, Gbp6, Gemin5, Glod5, Glyctk, Gmds, Gmppb, Gns, Gpr135, Gprasp3, Gprin1, Greb1l, Guca1a, H13, Hfm1, Hps4, Hsh2d, Hspb2,
Htr7, Ifnk, Il16, Il1r2, Il1rapl2, Il24, Iqsec3, Katnal2, KIAA1919, Klhdc8b, Klhl34, Klk7, Krt32, Krt39, Krt73, Krt84, Krtcap3, Lair1, Lama3, Lamc2, Layn, Leo1, LOC100129924, LOC102723899, Lrit1,
Lrrc30, Lrrc58, Lrrk2, Ltbp2, Ltc4s, Ly6g5c, Lypd4, Mageb5, Mapk15, Marchf4, Mc3r, Mesp2, Mgmt, Mlx, Mmp17, Mob1b, Morc4, Mpp4, Mrgprx3-ps, MRGPRX4, Mrpl50, Mrps18c, Musk, Mzf1, Nagk,
Nek8, Neurl1a, Nfil3, Nmur2, Nras, Nubp2, Nynrin, Or10w1, Or13d1, Or4d6, Or51i2, Or56a4, Otop3, Pak6, Panx1, Pard3b, Parp9, Pask, Pex11b, Pfdn4, Pgc, Phf7, Pla1a, Plac8l1, Plcb3,
Plk5, Pnma3, Poli, Prkaa2, Prkca, Prlhr, Prpf40b, Prss22, Prss42, Psmd12, Pts, Pus7l, Rabl3, REG1A, Rfx3, Rfx6, Rgsl1, Rhbdf1, Rilpl2, Rnf38, Rnf41, Rnps1, Rps17, Rsad2, Scgb3a1,
Scml4, Scn7a, Scpep1, Sdr42e1, Sema6c, Serinc4, Serp2, Setdb2, Sgsh, Slain2, Slamf9, Slc15a3, Slc22a16, Slc23a3, Slc25a18, Slc35d1, Slc35e3, Slc39a6, Slc44a5, Slc46a2, Smagp, Smoc1, Smoc2, Smurf2, Sntn,
Spaca1, Spmip8, Ssbp3, Stag1, Stk32b, Stom, Ston2, Stx19, Susd3, Syt10, Taar2, Tagln2, Taok2, Tap2, Tas1r1, Tatdn3, Tbc1d8b, Tchhl1, Tdg, Terf2, Tex22, Thbs2, Tigd3, Timm17b, Tll1,
Tmem121, Tmem178, Tmem190, Tmem217, Tmem52, Tmem91, Tmem95, Tor3a, Trim6, Trim66, Trip6, Trmt112, Trpc5, Vit, Vrk1, Xbp1, Xkr7, Xrcc4, Zbbx, Zbtb7c, Zfp697, Zfp711, Zfp82, ZNF286A, ZNF627
